# positive regulation of gene expression via chromosomal CpG island demethylation

Organism: Danio rerio
Source: Gene Ontology annotations
Aspect: biological process
Evidence codes: ISS sequence or structural similarity

An epigenetic gene regulation mechanism that positively regulates gene expression by demethylation of cytosine residues in chromosomal CpG islands. CpG islands are genomic regions that contain a high frequency of the CG dinucleotide and are often associated with the transcription start site of genes.

Genes annotated directly (1):
- apex1 (apurinic/apyrimidinic endodeoxyribonuclease 1): involved in, ISS

Identifier: GO:0044029
Synonyms: DNA hypomethylation of CpG island; hypomethylation of CpG island; positive regulation of gene expression via chromosomal CpG dinucleotide demethylation
Parent terms: is a transcription initiation-coupled chromatin remodeling
